Organism: Homo sapiens
Source: miEAA, miRTarBase mature

microRNAs (19):
- hsa-miR-1275
- hsa-miR-16-5p
- hsa-miR-1911-5p
- hsa-miR-218-5p
- hsa-miR-219a-5p
- hsa-miR-335-5p
- hsa-miR-3960
- hsa-miR-4450
- hsa-miR-4525
- hsa-miR-4665-5p
- hsa-miR-4723-5p
- hsa-miR-4782-3p
- hsa-miR-5010-5p
- hsa-miR-5698
- hsa-miR-625-5p
- hsa-miR-6766-3p
- hsa-miR-6870-5p
- hsa-miR-7111-5p
- hsa-miR-8072

microRNA set: CLIP2
